Gene set: leukocyte differentiation (GO:0002521)
Species: Danio rerio
Database: FishEnrichr library GO Biological Process 2018
Set type: genes annotated to a Gene Ontology biological process

Genes (13):
- ak2 (adenylate kinase 2)
- akap10 (A-kinase anchoring protein 10)
- cebpa (CCAAT enhancer binding protein alpha)
- il2rga (interleukin 2 receptor subunit gamma a)
- irf8 (interferon regulatory factor 8)
- jak3 (Janus kinase 3 (a protein tyrosine kinase, leukocyte))
- pak4 (p21 protein (Cdc42/Rac)-activated kinase 4)
- rag2 (recombination activating gene 2)
- runx1 (RUNX family transcription factor 1)
- sart3 (spliceosome associated factor 3, U4/U6 recycling protein)
- sbds (SBDS ribosome maturation factor)
- stat5a (signal transducer and activator of transcription 5a)
- tbl3 (transducin beta like 3)
